increased lipid peroxidation during stationary phase
Schizosaccharomyces pombe, PomBase single-locus phenotype annotations

A cellular process phenotype in which a lipid peroxidation is increased during stationary phase.

Identifier: FYPO:0008399
Parent terms: is a increased lipid peroxidation

Genes whose perturbation gives this phenotype (1):
- ppr2 (PPR repeat-containing protein Ppr2): ppr2delta (deletion, Flow cytometry data) PMID:35657410
